Organism: Gallus gallus
Source: Gene Ontology annotations
Aspect: biological process
Evidence codes: IEA electronic annotation

Genes annotated directly (3):
- ARF1 (ADP ribosylation factor 1): involved in, IEA
- GLTP: involved in, IEA
- PLTP (phospholipid transfer protein): involved in, IEA

Further genes annotated to more specific terms (1):
RFT1

GO term: glycolipid transport
The directed movement of glycolipids, compounds containing (usually) 1-4 linked monosaccharide residues joined by a glycosyl linkage to a lipid, into, out of or within a cell, or between cells, by means of some agent such as a transporter or pore.
Identifier: GO:0046836
Parent terms: is a lipid transport; is a carbohydrate derivative transport
Child terms with annotated genes: glycolipid translocation (1)
